Gene list: Woolly hair ORPHA:170
Species: Homo sapiens
Database: Enrichr library Orphanet Augmented 2021
Set type: genes associated with a disease
Resource: http://www.orphadata.org/

Genes (102):
AADACL2, BPIFC, CALML3, CALML5, CAPNS2, CASP14, CERS3, CRCT1, CWH43, DSC1, DSG1, DSG3, DSG4, DUOXA1, FABP9, FAM25A, FAM25BP, FLG2, FOXN1, FRG2HP, GGT6, GJB4, GSDMA, IL36RN, IL38,
IVL, KLK11, KPLCE, KPRP, KRT1, KRT14, KRT2, KRT25, KRT27, KRT28, KRT31, KRT33A, KRT35, KRT5, KRT6A, KRT6B, KRT6C, KRT71, KRT74, KRT77, KRT78, KRT82, KRTDAP, LCE1A, LCE1B,
LCE1C, LCE1D, LCE1E, LCE1F, LCE2A, LCE2B, LCE2C, LCE2D, LCE3D, LCE3E, LCE4A, LCE5A, LCE6A, LGALS7, LGALS7B, LIPH, LIPK, LIPM, LORICRIN, LPAR6, LY6D, MT4, MUCL1, NEU2, PGLYRP3,
PGLYRP4, PLA2G2F, PLA2G4E, POU2F3, PSAPL1, RNASE7, RPTN, S100A7, S100A7A, SACK1C, SCEL, SCGB2A2, SDR9C7, SERPINA12, SERPINB12, SERPINB13, SLURP1, SPRR1A, SPRR1B, SPRR2B, SPRR2E, SPRR2G, SPRR4, TMEM40, TP63,
TTC22, WFDC5
